Disease: Angioimmunoblastic Lymphadenopathy
Species: Homo sapiens
Database: DisGeNET, curated associations
UMLS: C0020981
Class: Neoplastic Process

Associated genes (4):
- RHOA (ras homolog family member A): score 0.40; CTD; 2 papers
- IDH2 (isocitrate dehydrogenase (NADP(+)) 2): score 0.40; CTD; 1 papers
- TET2 (tet methylcytosine dioxygenase 2): score 0.40; CTD; 1 papers
- DNMT3A (DNA methyltransferase 3 alpha): score 0.39; CTD; 1 papers
